GO term: RQC complex
Species: Schizosaccharomyces pombe
Database: Gene Ontology annotations
Description: A multiprotein complex that forms a stable complex with large ribosomal subunits (60S in eukaryotes and 50S in prokaryotes) containing stalled polypeptides and triggers their degradation (ribosomal quality control). In budding yeast, this complex includes Cdc48p, Rkr1p, Tae2p, Rqc1p, Npl4p and Ufd1p proteins.
Identifier: GO:1990112
Synonyms: ribosome quality control complex; ribosome-bound quality control complex
Parent terms: is a protein-containing complex
Aspect: cellular component
Evidence codes: IBA biological aspect of ancestor; IEA electronic annotation; ISO sequence orthology

Genes annotated directly (6):
- cdc48 (AAA family ATPase CDC48): part of, ISO
- npl4 (ubiquitin ligase complex subunit Npl4): part of, ISO
- rkr1 (ubiquitin-protein ligase E3): part of, IEA; IBA
- rqc1 (protein Rqc1): part of, IBA
- rqc2 (ribosome quality control complex subunit Rqc2): part of, IBA
- ufd1 (Hrd1 ubiquitin ligase complex subunit Ufd1): part of, ISO
